GO term: trans-Golgi network membrane organization
Species: Saccharomyces cerevisiae S288C
Database: Gene Ontology annotations
Description: A process which results in the assembly, arrangement of constituent parts, or disassembly of a trans-Golgi network membrane.
Identifier: GO:0098629
Parent terms: is a membrane organization
Aspect: biological process
Evidence codes: NAS non-traceable author statement

Genes annotated directly (3):
- NEO1 (aminophospholipid-translocating P4-type ATPase NEO1): involved in, NAS PMID:35388894
- MON2 (Mon2p): involved in, NAS PMID:35388894
- DOP1 (Dop1p): involved in, NAS PMID:35388894

Complexes and other annotated entities (1):
- NEO1-DOP1-MON2 golgi transporter complex: involved in, NAS PMID:35388894
